Organism: Mus musculus
Source: RegNetwork

Targets (309):
6430571L13Rik, Abi2, Ablim2, Acan, Acd, Adgrl1, Adss, Agap1, Agap3, Ahsg, AI836003, AI837181, Ankrd52, Anks3, Ankzf1, Anxa2, Ap5s1, Apba1, Aqp5, Arfgef2, Arfrp1, Arhgap36, Arhgef40, Arrdc3, Atp1a2,
Atxn7l1, B4galnt1, B4galt3, Bach2, Bahd1, Baz2b, Bbs2, BC004004, Bcl2l11, Bcl6, Bclaf1, Blcap, Bnip2, Brd1, Brdt, Brsk1, Btrc, Ca4, Cabp4, Cacnb3, Cadm4, Calcoco1, Capzb, Cask, Caskin2,
Casz1, Ccdc22, Cd74, Cdip1, Cdk14, Celf2, Celf4, Celsr2, Cers4, Cgn, Chd2, Chd4, Chd8, Chrm1, Cic, Cimap3, Clcn6, Clec14a, Clec2m, Cnnm4, Cnot6, Col22a1, Cpt1c, Csf3, Ctdspl,
Ctif, Cuedc2, Cyp46a1, Cyth1, Daam2, Dclk3, Ddah2, Derl2, Dexi, Dipk2a, Dnajc7, E2f4, Eda, Egln3, Eif4g1, Emilin2, Ephb3, Eri3, Esyt1, Exoc4, Fank1, Fbf1, Fbxl15, Fbxo30, Fbxo41,
Fcho1, Fcrl1, Fga, Fgf6, Fgfr1, Flt1, Fmnl3, Fosb, Fuz, Fxr2, Gadd45gip1, Gmeb1, Gria4, Grin1, Grina, Grm3, Grxcr2, Gsg1l, Hcst, Hdhd3, Hexa, Hlf, Hnrnpa1, Hnrnpk, Hsd17b8,
Hspb7, Htr3a, Ier5, Ift122, Igsf1, Il11ra1, Il11ra2, Itga5, Jade1, Josd1, Kcna1, Kcnab2, Kcnc1, Kcnk10, Kctd15, Kdm6b, Kdm7a, Kif1b, Klf11, Kmt2a, Lamtor1, Lbp, Lif, Lmbr1l, Lrba,
Lrrc71, Lrtm2, Lsm6, Mafk, Map3k1, Mapre1, Marchf10, Mc1r, Mcrip2, Med1, Med20, Mepce, Mif4gd, Mnt, Mras, Mrps33, Msx1, Mta3, Mtmr3, Myo18a, Myo1c, Mypn, Nacc1, Naga, Nck2,
Nckipsd, Ndel1, Nfam1, Nfe2l1, Nfib, Nlgn2, Nnat, Nova1, Nrxn1, Ntpcr, Onecut2, Otoa, Otub1, Pafah1b1, Pak4, Pak6, Palm3, Pcbp4, Pcyt1a, Pdzd4, Phf12, Phf20, Pick1, Pitx3, Pkd2l1,
Plekhh3, Plod1, Pnpla6, Podxl, Pomt2, Ppp1r12c, Ppp6r3, Pradc1, Prelid1, Prkg2, Procr, Prpf19, Prpf40b, Prps1, Prtg, Psd, Psg21, Psmd3, Ptp4a1, Ptprf, Rab34, Rap1b, Rapgef2, Rasgef1c, Rasl10a,
Rassf1, Rbm27, Rfx5, Rims3, Rnf25, Rora, Rrm1, Runx1t1, S100a14, S100a7a, Sap30l, Scamp1, Scamp5, Scarb2, Scn1b, Scn3a, Scnn1a, Senp3, Serf2, Serpinf2, Slc12a5, Slc17a1, Slc25a25, Slc2a1, Slc32a1,
Slc43a1, Slc4a10, Slc6a2, Smad7, Smarcc2, Sos1, Spata9, Speg, Sprr2f, Sptb, Sptbn4, Srrm3, Stard7, Stk11, Stox2, Stx5a, Syngr1, Synpo2l, Tcf19, Tead4, Tm2d2, Tmem150a, Tmem183a, Tmem260, Tmem268,
Tnrc6b, Tnrc6c, Tns2, Trim2, Trim46, Trpc3, Tspoap1, Tsr2, Ttc24, Tuba1a, Ube3a, Ubr1, Unc5a, Unc5b, Unc5c, Usf2, Usp8, Vamp2, Vat1, Vcp, Vwf, Wdr81, Wnt9b, Xpo7, Xylt2,
Zbtb43, Zbtb46, Zdhhc5, Zeb2os, Zfp646, Zfp770, Zmym4, Znrf1, Zswim9

Regulator: mmu-miR-339-5p
